protein-RNA adaptor activity
Schizosaccharomyces pombe, Gene Ontology annotations

The binding activity of a protein that brings together another protein and an RNA, permitting those molecules to function in a coordinated way.

Identifier: GO:0140517
Parent terms: is a protein-macromolecule adaptor activity
Child terms with annotated genes: C5-methylcytidine-containing RNA reader activity (2); protein-RNA sequence-specific adaptor activity (1); protein-tRNA adaptor activity (2); N6-methyladenosine-containing RNA reader activity (1)
Aspect: molecular function
Evidence codes: IMP mutant phenotype; IPI physical interaction

Genes annotated directly (3):
- fib1 (fibrillarin): enables, IPI with uvi15 (has input uvi15) PMID:12074602
- mmi1 (YTH family RNA-binding protein Mmi1): enables, IPI with ssm4 (has input ssm4) PMID:16823445; IPI with spo5 (has input spo5) PMID:16823445; IPI with rec8 (has input rec8) PMID:16823445; IPI with mei4 (has input mei4) PMID:16823445; 124 more
- pab2 (poly(A)-binding protein Pab2): enables, IPI with mek1 (has input mek1; part of nuclear mRNA surveillance of meiosis-specific transcripts) PMID:20622014; IPI with rec10 (has input rec10; part of nuclear mRNA surveillance of meiosis-specific transcripts) PMID:20622014; IPI with ssm4 (has input ssm4; part of nuclear mRNA surveillance of meiosis-specific transcripts) PMID:20622014

Further genes annotated to more specific terms (5):
mam33, ppr4, SPOM_SPBC15D4.11C, tan1, tif211
